# trimethylaminuria

Organism: Rattus norvegicus
Source: Alliance of Genome Resources disease annotations
Evidence codes: IEA electronic annotation

An inherited metabolic disorder characterized by the inability to break down trimethylamine and has material basis in homozygous or compound heterozygous mutation in the gene encoding flavin-containing monooxygenase-3 on chromosome 1q24.

Associated genes (1):
- Fmo3 (flavin containing dimethylaniline monoxygenase 3): implicated via orthology, IEA based on FMO3 (Hsa)

Identifier: DOID:0080361
Synonyms: fish malodor syndrome; fish odor syndrome; FMO3-related disorder; FMO3-RELATED DISORDERS; stale fish syndrome; TMAU
Parent terms: is a autosomal recessive disease; is a inherited metabolic disorder
